PTGFRN (Homo sapiens): relations recorded in MSigDB transcription factor motif sets

PTGFRN has its expression controlled by CUX1; HNF1A; LEF1; REPIN1; SMAD1; SRY; UBP1; ZEB1.